Organism: Mus musculus
Source: miEAA, miRTarBase mature

microRNAs (8):
mmu-miR-448-3p, mmu-miR-511-3p, mmu-miR-669h-3p, mmu-miR-669i, mmu-miR-669j, mmu-miR-669k-3p, mmu-miR-675-3p, mmu-miR-758-3p

microRNA set: Wnt7a
